cataract 46 juvenile-onset
Homo sapiens, GenCC gene-disease validity submissions

Identifier: MONDO:0008925

Genes (1):
- LEMD2 (LEM domain nuclear envelope protein 2): limited (autosomal recessive, Ambry Genetics); limited (autosomal recessive, Labcorp Genetics (formerly Invitae)) PMID:25790465 PMID:26788539; strong (autosomal recessive, G2P) PMID:26788539; moderate (autosomal recessive, PanelApp Australia) PMID:26788539 PMID:31061923
